Organism: Mus musculus
Source: Alliance of Genome Resources curated wild-type expression (part 2 of 2)
Aspect: anatomical structure

Genes expressed here, continued:
- Sra1: (TS23, RNA in situ)
- Zfp62: (TS23, RNA in situ)
- Zfp60 (zinc finger protein 60): (TS23, RNA in situ)
- Zfp422: (TS23, RNA in situ)
- Nrf1: (TS23, RNA in situ)
- Zfp106: (TS23, RNA in situ)
- Zfp281: (TS23, RNA in situ)
- Zfp322a: (TS23, RNA in situ)
- Zmiz2: (TS23, RNA in situ)
- Kat6b: (TS23, RNA in situ)
- Mesp2: (TS23, RNA in situ)
- Zfp937: (TS23, RNA in situ)
- Cd24a: (TS23, RNA in situ); (TS20, RNA in situ); 1 more
- Smu1: (TS20, RNA in situ)
- Traf2: (TS23, RNA in situ)
- Trim24: (TS23, RNA in situ)
- Kmt2c: (TS23, RNA in situ)
- Rlim: (TS23, RNA in situ)
- Akap10: (TS23, RNA in situ)
- Jund: (TS23, RNA in situ)
- Ifngr2: (TS23, RNA in situ)
- Pcdh9: (TS23, immunohistochemistry) PMID:40650197
- Nr2c1: (TS23, RNA in situ)
- Mpnd: (TS23, RNA in situ)
- Rnf14: (TS23, RNA in situ)
- Brd2: (TS23, RNA in situ)
- Crk: (TS23, RNA in situ)
- Kdm5b: (TS23, RNA in situ)
- Zhx1: (TS23, RNA in situ)
- Prr5l: (TS26, RNA in situ)
- Eif3f (eukaryotic translation initiation factor 3, subunit F): (TS23, RNA in situ)
- Usf1: (TS23, RNA in situ)
- Hoxb9: (TS23, RNA in situ); (TS21, RNA in situ) PMID:15042701; 2 more
- Gclc: (TS26, RNA in situ)
- Dlx3: (TS23, RNA in situ)
- Spry4: (TS20, RNA in situ) PMID:11731251
- Zfp661: (TS23, RNA in situ)
- Crebbp: (TS23, RNA in situ)
- Col9a3: (TS23, RNA in situ) PMID:28705898; (TS20, RNA in situ) PMID:28705898
- Wbp4: (TS23, RNA in situ)
- Cblc: (TS23, RNA in situ)
- Slit2: (TS25, RNA in situ) PMID:10842075
- Adamts16 (ADAM metallopeptidase with thrombospondin type 1 motif 16): (TS26, RNA in situ); (TS23, RNA in situ) PMID:31242448; 1 more
- Rybp: (TS23, RNA in situ)
- Zfp688: (TS23, RNA in situ)
- Gsc: (TS23, RNA in situ)
- Lama1: (TS26, RNA in situ); (TS23, RNA in situ); 1 more
- Ssr3: (TS23, RNA in situ)
- Snf8: (TS23, RNA in situ)
- Zbtb21: (TS23, RNA in situ)
- Mdk: (TS23, RNA in situ) PMID:28705898; (TS23, RNA in situ)
- Zfp318 (zinc finger protein 318): (TS23, RNA in situ)
- Epha1: (TS23, RNA in situ)
- Csf1r: (TS23, RNA in situ)
- Tmpo: (TS20, RNA in situ) PMID:28705898; (TS23, RNA in situ) PMID:28705898
- Ano1: (TS23, RNA in situ)
- Hoxb6: (TS23, RNA in situ) PMID:15042701; (TS23, RNA in situ); 3 more
- Sphk2: (TS23, RNA in situ)
- Zfp142 (zinc finger protein 142): (TS23, RNA in situ)
- Nasp: (TS23, RNA in situ) PMID:28705898; (TS20, RNA in situ) PMID:28705898
- Apc: (TS23, RNA in situ) PMID:21267068
- Tada3: (TS23, RNA in situ)
- Lhx1: (TS20, RNA in situ) PMID:28705898; (TS23, RNA in situ) PMID:28705898; 2 more
- Rras: (TS21, immunohistochemistry) PMID:16467383
- Zkscan16: (TS23, RNA in situ)
- Trip12: (TS23, RNA in situ)
- Thrap3: (TS23, RNA in situ)
- Rag1: (TS23, RNA in situ)
- Pole3 (polymerase (DNA directed), epsilon 3 (p17 subunit)): (TS23, RNA in situ); (TS27, RNA in situ)
- Acot7: (TS23, RNA in situ) PMID:28705898; (TS20, RNA in situ) PMID:28705898
- Ctnnb1 (catenin beta 1): (TS23, immunohistochemistry) PMID:21523854; (TS23, immunohistochemistry) PMID:18358465; 2 more
- Trim13: (TS23, RNA in situ)
- Zfyve9 (zinc finger, FYVE domain containing 9): (TS23, RNA in situ)
- Asf1a: (TS23, RNA in situ)
- Spred2: (TS20, RNA in situ) PMID:28705898; (TS23, RNA in situ); 1 more
- Tcf4: (TS23, RNA in situ)
- Zfp467: (TS23, RNA in situ)
- Smarce1: (TS23, RNA in situ); (TS27, RNA in situ)
- Myog: (TS23, RNA in situ)
- Ing3: (TS23, RNA in situ)
- Zscan20: (TS23, RNA in situ)
- Rabl3: (TS23, RNA in situ)
- Nsd1: (TS23, RNA in situ)
- Zfp692: (TS23, RNA in situ)
- Tbx1: (TS23, RNA in situ)
- Nfyc (nuclear transcription factor-Y gamma): (TS23, RNA in situ)
- Dcun1d4 (defective in cullin neddylation 1 domain containing 4): (TS23, RNA in situ)
- Tbx21 (T-box 21): (TS23, RNA in situ)
- Lzts3: (TS26, RNA in situ) PMID:21949185
- Trim8: (TS23, RNA in situ)
- Ebf4: (TS23, RNA in situ)
- Gtf3a: (TS23, RNA in situ)
- Rhox9: (TS23, RNA in situ)
- Arfgap2: (TS27, RNA in situ)
- Mlxip: (TS23, RNA in situ)
- Nr4a3 (nuclear receptor subfamily 4, group A, member 3): (TS23, RNA in situ)
- Col18a1: (TS24, RNA in situ) PMID:36623578; (TS23, RNA in situ); 3 more
- Cop1: (TS23, RNA in situ)
- Met: (TS22, RNA in situ) PMID:7822413
- Spry2: (TS20, RNA in situ) PMID:31242448; (TS20, RNA in situ) PMID:11731251
- Rtn4: (TS23, RNA in situ)
- Hmg20a: (TS23, RNA in situ)
- Naip6 (NLR family, apoptosis inhibitory protein 6): (TS23, RNA in situ)
- Isl2 (insulin related protein 2 (islet 2)): (TS23, RNA in situ)
- Otub1 (OTU domain, ubiquitin aldehyde binding 1): (TS27, RNA in situ)
- Bmpr1b: (TS23, RNA in situ)
- Rnf34: (TS23, RNA in situ)
- Zfp687: (TS23, RNA in situ)
- Neurl3: (TS23, RNA in situ)
- C1qtnf12: (TS23, RNA in situ)
- Zfp653: (TS23, RNA in situ)
- Zbtb44: (TS23, RNA in situ)
- Zic1: (TS23, RNA in situ)
- Egr2: (TS23, RNA in situ)
- Hoxd3: (TS21, RNA in situ) PMID:15042701; (TS25, RNA in situ) PMID:15042701; 3 more
- Max: (TS23, RNA in situ)
- Pou2f1 (POU domain, class 2, transcription factor 1): (TS23, RNA in situ)
- Spred1: (TS20, RNA in situ) PMID:28705898; (TS23, RNA in situ) PMID:28705898
- Brpf1: (TS23, RNA in situ)
- Bhlhe23: (TS23, RNA in situ)
- Kdm2b: (TS20, RNA in situ) PMID:28705898; (TS23, RNA in situ); 1 more
- Nr4a1: (TS23, RNA in situ)
- Eloa: (TS23, RNA in situ)
- Gna11: (TS23, RNA in situ)
- Atxn1: (TS23, RNA in situ)
- Bmp7: (TS23, RNA in situ); (TS22, RNA in situ) PMID:10021334; 1 more
- Foxn3: (TS23, RNA in situ)
- Klf7 (Kruppel-like transcription factor 7 (ubiquitous)): (TS23, RNA in situ)
- Ctdsp1: (TS23, RNA in situ)
- Khdrbs3: (TS23, RNA in situ) PMID:28705898; (TS20, RNA in situ) PMID:28705898
- Map4k2: (TS23, RNA in situ)
- Klf10: (TS23, RNA in situ)
- Dmrta1 (doublesex and mab-3 related transcription factor like family A1): (TS23, RNA in situ)
- Lcor: (TS23, RNA in situ)
- Qrich1: (TS23, RNA in situ)
- Ferd3l (Fer3 like bHLH transcription factor): (TS23, RNA in situ)
- Trim37: (TS23, RNA in situ)
- Zfp553: (TS23, RNA in situ)
- Akna: (TS23, RNA in situ)
- Klf6: (TS23, RNA in situ)
- Cldn8: (TS23, RNA in situ); (TS26, RNA in situ)
- Sppl2a: (TS23, RNA in situ)
- Tmem68: (TS23, RNA in situ)
- Atp1a1: (TS23, RNA in situ)
- Dag1: (TS20, RNA in situ)
- Trim44: (TS27, RNA in situ)
- Ppp1r1b: (TS23, RNA in situ) PMID:28705898; (TS20, RNA in situ) PMID:28705898
- Foxj3: (TS23, RNA in situ)
- Zfp94: (TS23, RNA in situ)
- Pbrm1: (TS23, RNA in situ)
- Med14: (TS23, RNA in situ)
- Lztr1: (TS23, RNA in situ)
- Hmga2: (TS23, RNA in situ)
- Trip4: (TS23, RNA in situ)
- Mcrs1 (microspherule protein 1): (TS23, RNA in situ)
- Irf2: (TS23, RNA in situ)
- Afdn: (TS23, RNA in situ)
- Agtr1b (angiotensin II receptor, type 1b): (TS23, immunohistochemistry) PMID:12657564; (TS22, immunohistochemistry) PMID:12657564; 2 more
- Foxl2: (TS23, RNA in situ)
- Smarca4: (TS23, RNA in situ)
- Kitl: (TS23, RNA in situ) PMID:19000842; (TS23, RNA in situ) PMID:21386911; 1 more
- Ca2: (TS26, RNA in situ)
- Porcn (porcupine O-acyltransferase): (TS23, RNA in situ)
- Zbtb4 (zinc finger and BTB domain containing 4): (TS23, RNA in situ)
- Zfp825: (TS23, RNA in situ)
- Rnf43: (TS27, RNA in situ)
- Zcchc14: (TS23, RNA in situ)
- Zfp358: (TS23, RNA in situ)
- Cops3: (TS23, RNA in situ)
- Sst: (TS23, RNA in situ)
- Rfng: (TS23, RNA in situ)
- Arcn1: (TS23, RNA in situ)
- Tmem59l: (TS20, RNA in situ) PMID:32017326; (TS20, RNA in situ) PMID:28705898; 2 more
- Rnf32: (TS23, RNA in situ)
- Rnf44: (TS23, RNA in situ)
- Cited4 (Cbp/p300-interacting transactivator, with Glu/Asp-rich carboxy-terminal domain, 4): (TS23, knock-in reporter) PMID:17615577
- Dnajc15: (TS21, RNA in situ)
- Zfp263: (TS23, RNA in situ)
- Birc6: (TS23, RNA in situ)
- Zfp446: (TS23, RNA in situ)
- Hoxa9: (TS23, RNA in situ)
- Dvl3: (TS23, RNA in situ) PMID:21267068
- Brd7: (TS23, RNA in situ)
- Zmym3: (TS23, RNA in situ)
- Phf14: (TS23, RNA in situ)
- Fgf10: (TS20, RNA in situ) PMID:31242448
- Exoc2: (TS23, RNA in situ)
- Map3k12: (TS23, RNA in situ)
- Rnf149: (TS23, RNA in situ)
- Stxbp2: (TS25, immunohistochemistry) PMID:10469351
- Tmem147: (TS21, RNA in situ)
- Zbtb7a (zinc finger and BTB domain containing 7a): (TS27, RNA in situ)
- Atf7: (TS23, RNA in situ)
- Runx2: (TS23, RNA in situ)
- Rfc1: (TS23, RNA in situ)
- Hes3: (TS23, RNA in situ)
- Gnb5: (TS23, RNA in situ)
- Lrp2: (TS22, immunohistochemistry)
- Lef1: (TS23, immunohistochemistry) PMID:21523854
- Nfib: (TS23, RNA in situ)
- Clock: (TS23, RNA in situ)
- Vps26b: (TS23, RNA in situ)
- Dok6: (TS23, RNA in situ) PMID:28705898; (TS20, RNA in situ) PMID:28705898
- Trim30a (tripartite motif-containing 30A): (TS23, RNA in situ)
- Brd9: (TS23, RNA in situ)
- Tcf12: (TS23, RNA in situ)
- Nfx1: (TS23, RNA in situ)
- Lamb1: (TS26, RNA in situ); (TS20, RNA in situ)
- Bmal2: (TS23, RNA in situ)
- Ssrp1: (TS23, RNA in situ)
- Fas: (TS23, RNA in situ)
- Cd2ap: (TS21, RNA in situ); (TS25, RNA in situ) PMID:10913159; 2 more
- Khsrp: (TS23, RNA in situ)
- Sorl1: (TS26, RNA in situ)
- Brd3: (TS23, RNA in situ)
- Ensa: (TS23, RNA in situ)
- Ing1: (TS23, RNA in situ)
- Zfp41 (zinc finger protein 41): (TS23, RNA in situ)
- B4galt6: (TS26, RNA in situ)
- Cbfa2t2: (TS23, RNA in situ)
- Hbp1: (TS23, RNA in situ)
- Cited1: (TS20, immunohistochemistry) PMID:23201013
- Zbtb25: (TS23, RNA in situ)
- Rras2: (TS21, immunohistochemistry) PMID:16467383
- Bmp2: (TS23, RNA in situ)
- Zfp532: (TS23, RNA in situ)
- Tcf3: (TS23, RNA in situ)
- Gja1: (TS23, RNA in situ) PMID:28705898; (TS20, RNA in situ) PMID:28705898
- Arl1: (TS20, RNA in situ)
- Itga8: (TS23, immunohistochemistry) PMID:40101650; (TS21, immunohistochemistry) PMID:40101650
- Ikzf3: (TS23, RNA in situ)
- Dtl: (TS23, RNA in situ) PMID:28705898
- Cbl: (TS23, RNA in situ)
- Phtf1: (TS23, RNA in situ)
- Klhl26: (TS23, RNA in situ)
- Tnfaip3 (tumor necrosis factor, alpha-induced protein 3): (TS23, RNA in situ)
- Limk2: (TS23, RNA in situ)
- Ctnnbip1: (TS21, immunohistochemistry) PMID:17803964; (TS22, immunohistochemistry) PMID:17803964; 1 more
- Creb3l3: (TS23, RNA in situ)
- Birc5: (TS23, RNA in situ)
- Elk4 (ETS transcription factor ELK4): (TS27, RNA in situ); (TS23, RNA in situ)
- Metrn: (TS23, RNA in situ) PMID:28705898
- Hoxd12: (TS23, RNA in situ)
- Chd4: (TS23, immunohistochemistry) PMID:23201013; (TS23, RNA in situ); 1 more
- Hmgb3: (TS23, RNA in situ)
- Onecut1: (TS23, RNA in situ)
- Plagl2: (TS27, RNA in situ)
- Runx3: (TS23, RNA in situ)
- Tbl3 (transducin (beta)-like 3): (TS23, RNA in situ)
- Myl9: (TS21, RNA in situ)
- Prrx2 (paired related homeobox 2): (TS23, RNA in situ)
- Cxadr: (TS23, RNA in situ)
- Wnt6: (TS23, RNA in situ) PMID:21267068
- Birc2: (TS23, RNA in situ)
- Hoxa10: (TS21, RNA in situ) PMID:15042701; (TS23, RNA in situ)
- Pgr: (TS23, RNA in situ)
- Pclaf: (TS23, RNA in situ) PMID:28705898; (TS20, RNA in situ) PMID:28705898
- Hoxd1: (TS20, RNA in situ) PMID:15042701
- Zbtb11: (TS23, RNA in situ)
- Zfp212: (TS23, RNA in situ)
- Hnf1a (HNF1 homeobox A): (TS23, RNA in situ)
- Nid2: (TS23, RNA in situ)
- Commd3: (TS23, RNA in situ)
- Cyp7b1: (TS26, RNA in situ)
- Uhrf1: (TS23, RNA in situ) PMID:28705898; (TS23, RNA in situ); 1 more
- Zfp668: (TS23, RNA in situ)
- Foxo4: (TS23, RNA in situ)
- Zfp787: (TS23, RNA in situ)
- Wnt11: (TS23, RNA in situ) PMID:21523854; (TS23, RNA in situ); 23 more
- Cops6: (TS23, RNA in situ)
- Trim35 (tripartite motif-containing 35): (TS23, RNA in situ)
- Arid3a: (TS23, RNA in situ); (TS20, RNA in situ)
- Ldb1: (TS23, RNA in situ)
- Gnao1: (TS23, RNA in situ)
- Capn15: (TS23, RNA in situ)
- Cdc25b: (TS23, RNA in situ)
- Tgif2: (TS23, RNA in situ)
- Zfp410: (TS23, RNA in situ)
- Igsf5: (TS26, RNA in situ)
- Nab1: (TS23, RNA in situ)
- Tacc2: (TS23, RNA in situ)
- Prrx1: (TS23, RNA in situ)
- Zfp3: (TS23, RNA in situ)
- Wfdc2: (TS23, RNA in situ); (TS20, RNA in situ)
- Nr1h2 (nuclear receptor subfamily 1, group H, member 2): (TS23, RNA in situ)
- Tfrc: (TS20, RNA in situ) PMID:19154717; (TS21, RNA in situ) PMID:19154717; 1 more
- Klf16: (TS23, RNA in situ)
- Cdyl: (TS25, immunohistochemistry) PMID:36130284
- Pkd1: (TS23, immunohistochemistry) PMID:9140045
- H2-D1: (TS23, RNA in situ)
- Homez: (TS23, RNA in situ)
- Lmo2: (TS23, RNA in situ)
- Foxc1: (TS23, RNA in situ)
- Hoxa5: (TS23, RNA in situ)
- Kat7: (TS23, RNA in situ)
- Rpsa: (TS23, RNA in situ)
- Jag1: (TS20, RNA in situ); (TS23, RNA in situ)
- Aqp3: (TS28, RNA in situ)
- Cdx1: (TS23, RNA in situ)
- Tsc22d1: (TS23, RNA in situ)
- Sox11: (TS26, RNA in situ) PMID:23559562; (TS20, RNA in situ) PMID:23559562
- Dlx1: (TS23, RNA in situ)
- Sart1: (TS23, RNA in situ)
- Mier3: (TS23, RNA in situ)
- Gli3: (TS23, RNA in situ)
- Wscd1 (WSC domain containing 1): (TS26, RNA in situ)
- Crip1: (TS23, RNA in situ)
- Hoxc5: (TS25, RNA in situ) PMID:15042701; (TS20, RNA in situ) PMID:15042701; 2 more
- Nr2c2: (TS23, RNA in situ)
- Arid1a (AT-rich interaction domain 1A): (TS23, RNA in situ)
- Epor: (TS23, RNA in situ)
- Sdcbp: (TS23, RNA in situ)
- Bmyc: (TS23, RNA in situ)
- Trim39: (TS23, RNA in situ)
- Zfp46: (TS23, RNA in situ)
- Mfsd2a: (TS23, RNA in situ) PMID:28705898; (TS20, RNA in situ) PMID:28705898
- Egr1: (TS23, RNA in situ)
- Rnf40: (TS23, RNA in situ)
- Tfap2d: (TS23, RNA in situ)
- Sox8: (TS20, RNA in situ) PMID:28705898; (TS21, RNA in situ) PMID:10684944; 2 more
- Gsx2: (TS23, RNA in situ)
- Vangl2: (TS23, immunohistochemistry) PMID:40101650; (TS21, immunohistochemistry) PMID:40101650
- Grina: (TS23, RNA in situ)
- Lims1 (LIM and senescent cell antigen-like domains 1): (TS23, RNA in situ)
- Msx1: (TS20, RNA in situ)
- Rbp1: (TS20, RNA in situ) PMID:28705898; (TS23, RNA in situ) PMID:28705898
- Zfp991: (TS23, RNA in situ)
- Fzd4: (TS19, RNA in situ) PMID:30978219; (TS23, RNA in situ)
- Taf6: (TS23, RNA in situ)
- Paf1: (TS23, RNA in situ)
- Zbtb40: (TS23, RNA in situ)
- Prss23: (TS21, RNA in situ)
- Foxp4: (TS23, RNA in situ)
- Nsmaf: (TS23, RNA in situ)
- Uty: (TS23, RNA in situ)
- Xbp1: (TS23, RNA in situ)
- Klf15: (TS23, RNA in situ)
- Irx2: (TS23, RNA in situ)
- Cebpb: (TS23, RNA in situ)
- Sdk1: (TS23, immunohistochemistry) PMID:15213259; (TS20, immunohistochemistry) PMID:15213259
- Hmgxb3: (TS23, RNA in situ)
- Ppard: (TS23, RNA in situ)
- Taf7: (TS23, RNA in situ)
- Bfar: (TS23, RNA in situ)
- Phf1: (TS23, RNA in situ)
- Sox12: (TS26, RNA in situ) PMID:23559562; (TS20, RNA in situ) PMID:23559562
- Nfkb2: (TS23, RNA in situ)
- Hivep3: (TS23, RNA in situ)
- Plag1 (pleiomorphic adenoma gene 1): (TS23, RNA in situ)
- Cdc5l: (TS23, RNA in situ)
- Tab1: (TS23, RNA in situ)
- Stmn2: (TS23, RNA in situ)
- Zfp1: (TS23, RNA in situ)
- Srebf2 (sterol regulatory element binding factor 2): (TS23, RNA in situ)
- Mapk4: (TS23, RNA in situ)
- Zfp472: (TS23, RNA in situ)
- Tesc (tescalcin): (TS23, RNA in situ)
- Etv4: (TS23, RNA in situ); (TS23, RNA in situ) PMID:28705898; 1 more
- Adamts18: (TS23, RNA in situ) PMID:28705898; (TS23, RNA in situ) PMID:31242448; 5 more
- Ap1m2: (TS26, RNA in situ)
- Brca1: (TS23, RNA in situ)
- Tigd5: (TS23, RNA in situ)
- U2af1: (TS23, RNA in situ)
- Wnt16: (TS23, RNA in situ)
- Atp1b1: (TS23, RNA in situ)
- Atf4: (TS23, RNA in situ)
- Foxn4: (TS23, RNA in situ)
- Phf10: (TS23, RNA in situ)
- Zfp760: (TS23, RNA in situ)
- Adgra3: (TS26, RNA in situ)
- Mapk1 (mitogen-activated protein kinase 1): (TS21, immunohistochemistry) PMID:35216141; (TS23, immunohistochemistry) PMID:35216141
- Ctcf: (TS23, RNA in situ)
- Svopl: (TS23, RNA in situ)
- Phf2: (TS23, RNA in situ)
- Tead4: (TS23, RNA in situ)
- Kmt2a (lysine (K)-specific methyltransferase 2A): (TS23, RNA in situ)
- Agtr1a: (TS20, immunohistochemistry) PMID:12657564; (TS22, immunohistochemistry) PMID:12657564; 2 more
- Asf1b (anti-silencing function 1B histone chaperone): (TS23, RNA in situ)
- Bkgd: (TS23, RNA in situ) PMID:28705898; (TS20, RNA in situ) PMID:28705898
- Smad2: (TS23, RNA in situ)
- Sel1l: (TS23, RNA in situ)
- Per1 (period circadian clock 1): (TS23, RNA in situ)
- Zfp672: (TS23, RNA in situ)
- 9230110F11Rik: (TS23, RNA in situ) PMID:21386911; (TS23, RNA in situ)
- Wasl: (TS23, RNA in situ)
- Ctdsp2: (TS23, RNA in situ)
- Trim33: (TS23, RNA in situ)
- Adnp2: (TS23, RNA in situ)
- Taf1: (TS23, RNA in situ)
- Zfr: (TS23, RNA in situ)
- Zbtb1: (TS23, RNA in situ)
- Zbtb22: (TS23, RNA in situ)
- Zfp574: (TS23, RNA in situ)
- Ttf1 (transcription termination factor, RNA polymerase I): (TS23, RNA in situ)
- Preb: (TS27, RNA in situ)
- Rela (Rela proto-oncogene, NFKB subunit): (TS27, RNA in situ)
- Bsx: (TS23, RNA in situ)
- Dnmt1: (TS23, RNA in situ) PMID:30518531
- Stab1: (TS23, RNA in situ)
- Anp32a: (TS23, RNA in situ)
- Ubox5: (TS23, RNA in situ)
- Irf9: (TS23, RNA in situ)
- 4930529C04Rik: (TS23, RNA in situ)
- Smurf1 (SMAD specific E3 ubiquitin protein ligase 1): (TS23, RNA in situ)
- Tbx5: (TS23, RNA in situ)
- Cops4 (COP9 signalosome subunit 4): (TS23, RNA in situ)
- Extl3: (TS26, RNA in situ)
- Kat2b: (TS23, RNA in situ)
- Mllt6: (TS23, RNA in situ)
- Frmd5: (TS26, RNA in situ)
- Rock2: (TS23, RNA in situ)
- Arid2 (AT-rich interaction domain 2): (TS23, RNA in situ)
- Xiap: (TS23, RNA in situ)
- Mbtps1: (TS23, RNA in situ)
- Pias4: (TS23, RNA in situ)
- Ezr: (TS26, RNA in situ)
- Baz1a: (TS23, RNA in situ)
- Rnf26: (TS23, RNA in situ)
- Gtf2e1: (TS23, RNA in situ)
- Gm2381: (TS23, RNA in situ)
- Sox6 (SRY (sex determining region Y)-box 6): (TS23, RNA in situ)
- Stat3: (TS23, RNA in situ)
- Jarid2: (TS23, RNA in situ)
- Klf11: (TS23, RNA in situ)
- Epha7: (TS26, RNA in situ)
- Tomm6: (TS23, RNA in situ)
- Zfp445: (TS23, RNA in situ)
- Mef2d: (TS23, RNA in situ)
- Irf5: (TS23, RNA in situ)
- Ebf2: (TS23, RNA in situ)
- Fblim1: (TS27, RNA in situ)
- Rnf10: (TS23, RNA in situ)
- Nfs1: (TS20, RNA in situ)
- Zfp592: (TS23, RNA in situ)
- Map4k1: (TS23, RNA in situ)
- Smarcb1: (TS23, RNA in situ)
- Mtor: (TS23, immunohistochemistry) PMID:35216141; (TS21, immunohistochemistry) PMID:35216141
- Rnf2: (TS23, RNA in situ)
- Zfp623: (TS23, RNA in situ)
- Nsd3: (TS23, RNA in situ)
- Ncoa2: (TS23, RNA in situ)
- 4930555K19Rik: (TS23, RNA in situ)
- Pou3f1: (TS23, RNA in situ)
- Sema3b: (TS23, RNA in situ)
- Ret: (TS24, RNA in situ) PMID:26572137; (TS24, RNA in situ) PMID:23537899; 29 more
- Slc25a13: (TS20, RNA in situ)
- Ptn (pleiotrophin): (TS23, RNA in situ)
- Ncoa1 (nuclear receptor coactivator 1): (TS23, RNA in situ)
- Mgrn1: (TS23, RNA in situ)
- Aff4: (TS23, RNA in situ)
- Llgl1: (TS23, RNA in situ)
- E4f1: (TS23, RNA in situ)
- E2f4: (TS23, RNA in situ)
- Akt1: (TS23, RNA in situ)
- Zfp12: (TS23, RNA in situ)
- Rnf220: (TS23, RNA in situ)
- Zc3h3: (TS23, RNA in situ)
- Pou3f2: (TS23, RNA in situ)
- Neurog1: (TS23, RNA in situ)
- Erf: (TS23, RNA in situ)
- Edaradd: (TS23, RNA in situ)
- Elk1: (TS23, RNA in situ)
- Shh: (TS20, RNA in situ) PMID:31242448
- Elf2: (TS23, RNA in situ)
- Zfp329: (TS23, RNA in situ)
- Zfp326: (TS23, RNA in situ)
- Polr2m: (TS23, RNA in situ)
- Zc3h6 (zinc finger CCCH type containing 6): (TS23, RNA in situ)
- Mrps25: (TS23, RNA in situ)
- Mapk3: (TS23, immunohistochemistry) PMID:35216141; (TS21, immunohistochemistry) PMID:35216141
- Zbtb17: (TS23, RNA in situ)
- Cdkn1a (cyclin dependent kinase inhibitor 1A): (TS21, RNA in situ)
- Pax8: (TS23, RNA in situ)
- Cebpg: (TS23, RNA in situ)
- Foxj2: (TS23, RNA in situ)
- Bclaf1: (TS23, RNA in situ)
- Ubr7: (TS23, RNA in situ)
- Tbx10: (TS23, RNA in situ)
- Ing4: (TS27, RNA in situ); (TS23, RNA in situ)
- Snapc5: (TS23, RNA in situ)
- Chp1: (TS23, RNA in situ)
- Cic: (TS23, RNA in situ)
- Hoxc9: (TS23, RNA in situ)
- Ikbkg: (TS23, RNA in situ)
- Pkd2: (TS21, immunohistochemistry) PMID:10409293
- Zfp449: (TS23, RNA in situ)
- Hoxb7: (TS20, RNA in situ) PMID:15042701; (TS25, RNA in situ) PMID:15042701; 3 more
- Rbbp5: (TS23, RNA in situ)
- Pgrmc1: (TS23, RNA in situ)
- Nelfa (negative elongation factor complex member A, Whsc2): (TS23, RNA in situ)
- Zfp513: (TS23, RNA in situ)
- Gulp1: (TS21, RNA in situ)
- Atf1: (TS23, RNA in situ)
- Mad2l1: (TS23, RNA in situ)
- Hes2 (hes family bHLH transcription factor 2): (TS23, RNA in situ)
- Spry1: (TS19, RNA in situ) PMID:22410172
- Gmeb1: (TS23, RNA in situ)
- Cnbp: (TS23, RNA in situ); (TS20, RNA in situ)
- Phf3: (TS23, RNA in situ)
- Zfp780b (zinc finger protein 780B): (TS23, RNA in situ)
- Rnf19a: (TS23, RNA in situ)
- Bmi1: (TS23, RNA in situ)
- Maz: (TS23, RNA in situ)
- Map3k4: (TS23, RNA in situ)
- Zfp777: (TS23, RNA in situ)
- Krt18: (TS26, RNA in situ)
- Pygo1: (TS26, immunohistochemistry) PMID:17425782; (TS23, RNA in situ)
- Zfp346: (TS23, RNA in situ)
- Onecut2: (TS23, RNA in situ)
- Morc4 (microrchidia 4): (TS23, RNA in situ)
- Dad1: (TS23, RNA in situ)
- Zdhhc16: (TS23, RNA in situ)
- Kcnn4: (TS20, RNA in situ) PMID:28705898; (TS27, RNA in situ); 1 more
- Bmpr1a: (TS23, RNA in situ)
- Klhl42: (TS23, RNA in situ)
- Foxk2: (TS23, RNA in situ)
- Zfp566: (TS23, RNA in situ)
- Ibtk: (TS23, RNA in situ)
- Rreb1: (TS23, RNA in situ)
- Mef2b: (TS23, RNA in situ)
- Myo5b: (TS23, RNA in situ)
- Arsa: (TS23, RNA in situ)
- Grik5: (TS23, RNA in situ)
- Lmo1: (TS23, RNA in situ)
- Zfp606: (TS23, RNA in situ)
- Kank4: (TS20, RNA in situ) PMID:28705898; (TS23, RNA in situ) PMID:28705898
- Dpf2: (TS23, RNA in situ)
- Stra6: (TS23, RNA in situ) PMID:28705898; (TS20, RNA in situ) PMID:28705898
- Hes6: (TS23, RNA in situ)
- Ewsr1 (Ewing sarcoma breakpoint region 1): (TS23, RNA in situ)
- Morf4l1: (TS23, RNA in situ)
- Tsc22d3: (TS23, RNA in situ)
- Ascl2: (TS23, RNA in situ)
- Mtch2: (TS20, RNA in situ)
- Sox4: (TS26, RNA in situ) PMID:23559562; (TS27, RNA in situ); 2 more
- Runx1: (TS23, RNA in situ)
- C1qbp: (TS20, RNA in situ); (TS23, RNA in situ)
- Ssr1: (TS23, RNA in situ)
- Mynn: (TS23, RNA in situ)
- Dact2: (TS20, RNA in situ) PMID:20685821; (TS22, RNA in situ) PMID:20685821; 1 more
- Klhl9: (TS23, RNA in situ)
- Snw1: (TS23, RNA in situ)
- Creb1: (TS23, RNA in situ)
- Foxa3: (TS23, RNA in situ)
- Prdm5: (TS23, RNA in situ)
- Tcf20: (TS23, RNA in situ)
- Vstm5: (TS20, RNA in situ) PMID:28705898; (TS23, RNA in situ) PMID:28705898
- Pcbd1: (TS23, RNA in situ)
- Hoxb4: (TS21, RNA in situ) PMID:15042701; (TS20, RNA in situ) PMID:15042701; 3 more
- Pml (promyelocytic leukemia): (TS23, RNA in situ)
- Sort1: (TS26, RNA in situ)
- Tlx1: (TS23, RNA in situ)
- Vldlr: (TS20, RNA in situ) PMID:28705898; (TS23, RNA in situ) PMID:21386911; 2 more
- Foxo3: (TS23, RNA in situ)
- Limd1: (TS23, RNA in situ)
- Mnt: (TS23, RNA in situ)
- Sox15: (TS23, RNA in situ)
- Eral1: (TS23, RNA in situ)
- Zfp629: (TS23, RNA in situ)
- Crip2: (TS23, RNA in situ); (TS27, RNA in situ)
- Zfp119a (zinc finger protein 119a): (TS23, RNA in situ)
- Rnf6: (TS23, RNA in situ)
- Hic2: (TS23, RNA in situ)

Structure: ureteric tip
Identifier: EMAPA:27605
Parent terms: part of ureteric bud; part of primitive collecting duct; part of nephrogenic zone; part of collecting duct
